# LEFT RIGHTBRAIN ASYMMETRY

Organism: Homo sapiens
Source: Enrichr library GWAS Catalog 2025
Set type: genes mapped to variants associated with a trait
Resource: https://www.ebi.ac.uk/gwas

Genes (25):
- ARL17A (ARF like GTPase 17A)
- BBS9 (Bardet-Biedl syndrome 9)
- CELSR1 (cadherin EGF LAG seven-pass G-type receptor 1)
- CGREF1 (cell growth regulator with EF-hand domain 1)
- COL18A1 (collagen type XVIII alpha 1 chain)
- CRHR1 (corticotropin releasing hormone receptor 1)
- DAAM1 (dishevelled associated activator of morphogenesis 1)
- DACT1 (dishevelled binding antagonist of beta catenin 1)
- FAM13A (family with sequence similarity 13 member A)
- GALNT12 (polypeptide N-acetylgalactosaminyltransferase 12)
- ITIH5 (inter-alpha-trypsin inhibitor heavy chain 5)
- KANSL1 (KAT8 regulatory NSL complex subunit 1)
- LRRC37A2 (leucine rich repeat containing 37 member A2)
- MACROD2 (mono-ADP ribosylhydrolase 2)
- MAP2 (microtubule associated protein 2)
- MAPRE3 (microtubule associated protein RP/EB family member 3)
- MAPT (microtubule associated protein tau)
- NCOA7 (nuclear receptor coactivator 7)
- NR2F1 (nuclear receptor subfamily 2 group F member 1)
- SPIRE2 (spire type actin nucleation factor 2)
- TUBA1B (tubulin alpha 1b)
- TUBB (tubulin beta class I)
- TUBB3 (tubulin beta 3 class III)
- TUBB4A (tubulin beta 4A class IVa)
- ZIC4 (Zic family zinc finger 4)
